11-beta-hydroxylase deficiency
Homo sapiens, Enrichr library Rare Diseases AutoRIF Gene Lists

Set type: genes associated with a disease
Resource: https://amp.pharm.mssm.edu/geneshot/

Genes (22):
- CGA (glycoprotein hormones, alpha polypeptide)
- CUL3 (cullin 3)
- CYP11A1 (cytochrome P450 family 11 subfamily A member 1)
- CYP11B1 (cytochrome P450 family 11 subfamily B member 1)
- CYP11B2 (cytochrome P450 family 11 subfamily B member 2)
- CYP17A1 (cytochrome P450 family 17 subfamily A member 1)
- CYP19A1 (cytochrome P450 family 19 subfamily A member 1)
- CYP21A2 (cytochrome P450 family 21 subfamily A member 2)
- DCT (dopachrome tautomerase)
- DR1 (down-regulator of transcription 1)
- GCG (glucagon)
- HSD17B2 (hydroxysteroid 17-beta dehydrogenase 2)
- KLHL3 (kelch like family member 3)
- KY (kyphoscoliosis peptidase)
- LCT (lactase)
- MAL (mal, T cell differentiation protein (MAL blood group))
- PIP (prolactin induced protein)
- POMC (proopiomelanocortin)
- PTS (6-pyruvoyltetrahydropterin synthase)
- SHBG (sex hormone binding globulin)
- WNK1 (WNK lysine deficient protein kinase 1)
- WNK4 (WNK lysine deficient protein kinase 4)
